tRNA uridine(34) acetyltransferase activity
Sus scrofa, Gene Ontology annotations

Catalysis of the reaction: acetyl-CoA + H2O + S-adenosyl-L-methionine + uridine(34) in tRNA = 5'-deoxyadenosine + carboxymethyluridine(34) in tRNA + CoA + 2 H+ + L-methionine.

Identifier: GO:0106261
Parent terms: is a acetyltransferase activity; is a catalytic activity, acting on a tRNA
Aspect: molecular function
Evidence codes: IEA electronic annotation

Genes annotated directly (1):
- ELP3 (elongator acetyltransferase complex subunit 3): enables, IEA
